MP_INCREASED_CELLULAR_SENSITIVITY_TO_X_RAY_IRRADIATION_INDUCED_CELL_DEATH
Mus musculus, MSigDB 2026.2.Mm, Mammalian Phenotype Ontology

increased incidence of cell death following exposure to X-ray irradiation

Exact source: MP:0002879

Members (5):
Apex2, Spindoc, Immt, Prkdc, Chd2
